Transcription factor: JRK (Jrk helix-turn-helix protein)
Species: Homo sapiens
Database: ChEA3 tissue library, retina
Content: genes co-expressed with the factor in samples of this tissue

Co-expressed genes (300):
ZSCAN25, SKP2, STAG3L5P, FANCC, RP11-308D16.2, RPL32P3, PAXIP1, ZNF623, RP11-1023L17.1, PIK3C2B, AGO1, EMC3-AS1, TBC1D7, NFRKB, MTBP, TRMT44, IQCC, BMS1P2, TTF2, ZBTB35, PFN1P2, ZNF852, LSM8, PTCD3, ZNF740,
EBLN2, CNOT10, NUP160, STAG3, TEX10, GGNBP1, VHL, ADGB, BPHL, NEU3, MED17, RP11-705C15.2, POLE, WDR27, NUP43, ZNF7, E2F2, RP11-188C12.2, OTULIN, CPLANE1, CFAP20DC, CCDC142, TAS2R4, KNTC1, MTERF1,
LFNG, MDN1, MRE11, FLVCR1, AC000367.1, RP11-1264N5.1, INTS4, S100PBP, SLC35E2A, EGFL8, VARS2, H2AC14, MSH5, USP24, FANCD2, PSMG4, SMARCC1, STAG3L3, ACBD6, TRNT1, CICP14, GVQW1, NCBP1, H3C7, ZNF891,
UBE3D, ING5, ZCCHC8, PHYKPL, ZNF621, MDM4, PPIP5K2, TRA2B, PVRIG, ANAPC1, HIP1, NME6, RP11-124L9.1, ZSCAN4, DCLRE1C, H4C8, RP11-834C11.7, RP11-157K17.5, FAM186B, MSS51, CROCCP3, POLR1HASP, CCDC77, HENMT1, CICP27,
ZNF485, AC003989.4, RCC2, LRCH3, CTD-2179L22.1, SFXN2, SMAD1, CD160, H2BC9, FGFR4, ACSBG1, AC009967.3, TIMM23B, CNTLN, DHODH, POLR2J2, NUTM2D, ZNF786, CASP2, EXOSC10, RP1-34B20.21, OFD1P17, EXOSC2, RP11-99A14.1, EHMT1,
MIR1915HG, STKLD1, ZNF767P, LEAP2, TRRAP, ADGRA3, UMPS, NBPF1, LDHAL6A, KDM1A, MUTYH, SPDYE1, LGR6, NUDT13, NVL, ZNF789, E2F5, NOL9, NSUN5P1, KNOP1P2, GCNT2, POU5F2, E2F8, DRAXIN, CCDC150,
ARHGEF19, SPIRE2, IPO9, XX-CR54.1, ZNF713, KCNMB3, MED28, AC007326.1, DNAJC24, GUSBP1, DNASE1, KIF15, PRR3, ATXN7L1, PHF14, RSRP1, CSAD, POM121L7P, CENPP, RP11-648O15.1, TRMT10B, MTHFD2L, KNOP1, ZSCAN20, ARHGEF39,
MRPS5, FAM117B, ODF2, ZPBP2, RP11-453N18.1, ZNF273, EED, TTC16, TRNAU1AP, AGO3, STAG3L2, AKAP19, TTLL3, TIGD1, ZNF195, SYT15, AL136097.1, AC073333.1, ELMOD3, YEATS2, KRT18P31, ZNF169, INTS3, RP11-667M19.9, ITGB3BP,
THADA, CHML, BRD9, H2BC15, ZNF496, KIF24, RP11-124L9.2, NLN, PZP2P, CNOT2, USP15, CYSLTR2, H2BC18, MYO16, NRARP, NSD1, ORC1, PRH2, PRPF3, LDLRAD3, COA1, MCM2, NUP155, H2BC17, SYT16,
SPDYE2, CHRM5, ESYT3, AC092881.1, TAS2R30, CELP, POLQ, RP11-677M14.6, KRT17P7, PDZK1P1, WDR3, EZH2, UCK2, SH3BP2, ADCY7, GPR21, AC003989.3, H2AC17, AP000347.2, CLDN18, AC114812.9, NUP35, CFL1P1, UBR5, BCL11A,
PRKDC, RP11-12A20.4, TAFA2, SKIDA1, H2AC4, TSSC2, PLG, HDAC4, NSUN6, NUTM2G, H3C8, TFAP4, NAIP, MTARC1, RP11-680L20.1, H1-3, ESR2, H4C4, AUNIP, PDE7A, H2BC10, H2BC13, CEP57L1, DCAF16, EXOSC3,
TBC1D8, RP11-320P11.1, TSEN2, ZNF37BP, ZC3HAV1L, PPHLN1, RP11-497H16.7, RP11-216N14.7, GPR83, GPR52, CTC-493P15.2, RAB42, AIG1P1, ETF1P2, RP11-216N14.5, KDM5A, SLC60A2, GUSBP2, CEP83, SLC38A9, H3C2, RP11-160A9.3, GJD4, RP11-173G21.1, DDHD1
